Organism: Rattus norvegicus
Source: Alliance of Genome Resources disease annotations
Evidence codes: IEA electronic annotation

Associated genes (1):
- Cdsn (corneodesmosin): implicated via orthology, IEA based on CDSN (Hsa)

Disease: hypotrichosis 2
A hypotrichosis that has material basis in a autosomal dominant mutation of the CDSN gene on chromosome 6p21.33.
Identifier: DOID:0110699
Synonyms: HTSS; HTSS1; hypotrichosis simplex of scalp; hypotrichosis simplex of the scalp 1; hypotrichosis, Spanish type; HYPT2
Parent terms: is a autosomal dominant disease; is a hypotrichosis
